antennal lobe glomerulus DC3
Drosophila melanogaster, FlyBase phenotype annotations (phenotypic class, or the anatomical structure affected)

Dorso-central glomerulus of the adult antennal lobe. It lies lateral to glomerulus DC2 and medial to the posterior portion of glomerulus VA1l.

Identifier: FBbt:00003963
Synonyms: antennal glomerulus DC3
Parent terms: is a adult olfactory antennal lobe glomerulus

Genes whose perturbation gives this phenotype (1):
- nub (nubbin): nub<2> PMID:17220884
